Relations of Homo sapiens PI4KB in MSigDB transcription factor motif sets, through Pathway Commons

PI4KB has its expression controlled by ETV4; FOXA1; GTF2A1; GTF2A2; HNF1A; MAF; MAZ; NR3C1; POU2F1; REPIN1; SMAD1; SP1; SPI1; STAT1; STAT5A; STAT5B; TFAP4; ZIC1; ZIC2; ZIC3.